pyridoxal oxidase activity
Mus musculus, Gene Ontology annotations

Catalysis of the reaction:  pyridoxal + H2O + O2 = 4-pyridoxate + H+ + H2O2.

Identifier: GO:0004732
Parent terms: is a aldehyde oxidase activity
Aspect: molecular function
Evidence codes: IDA direct assay; IEA electronic annotation

Genes annotated directly (1):
- Aox1 (aldehyde oxidase 1): enables, IDA PMID:4256441; IEA
